# HeadandNeck_Dysvik06_73genes

Organism: Homo sapiens
Source: GeneSigDB
Tissue: Head and Neck Cancer
Study organism: Human
Platform: Custom cDNA Array
Source paper: PMID 16489063, Table21

Table 2. The 73 genes that showed up-regulation or down-regulation in the HNSCCs examined from patients from both Sudan and Norway

Genes (61):
- ACADVL (acyl-CoA dehydrogenase very long chain)
- ACVR2B (activin A receptor type 2B)
- ACYP1 (acylphosphatase 1)
- ADH1B (alcohol dehydrogenase 1B (class I), beta polypeptide)
- ANXA1 (annexin A1)
- BRINP3 (BMP/retinoic acid inducible neural specific 3)
- CCL2 (C-C motif chemokine ligand 2)
- CD19 (CD19 molecule)
- CDK20 (cyclin dependent kinase 20)
- CDKN2AIP (CDKN2A interacting protein)
- CEBPD (CCAAT enhancer binding protein delta)
- CNGB1 (cyclic nucleotide gated channel subunit beta 1)
- COL1A2 (collagen type I alpha 2 chain)
- COL3A1 (collagen type III alpha 1 chain)
- ECE1 (endothelin converting enzyme 1)
- EFNB2 (ephrin B2)
- FABP5 (fatty acid binding protein 5)
- FCGRT (Fc gamma receptor and transporter)
- FGF2 (fibroblast growth factor 2)
- FN1 (fibronectin 1)
- GPD1 (glycerol-3-phosphate dehydrogenase 1)
- IFI6 (interferon alpha inducible protein 6)
- IGFBP5 (insulin like growth factor binding protein 5)
- ITM2A (integral membrane protein 2A)
- KRT4 (keratin 4)
- KRT5 (keratin 5)
- LCP2 (lymphocyte cytosolic protein 2)
- LUM (lumican)
- MAPK1 (mitogen-activated protein kinase 1)
- MED17 (mediator complex subunit 17)
- MGAM (maltase-glucoamylase)
- MICOS10 (mitochondrial contact site and cristae organizing system subunit 10)
- NOTCH2NLA (notch 2 N-terminal like A)
- OTUD4 (OTU deubiquitinase 4)
- PIGF (phosphatidylinositol glycan anchor biosynthesis class F)
- POLD4 (DNA polymerase delta 4, accessory subunit)
- PRKAG2 (protein kinase AMP-activated non-catalytic subunit gamma 2)
- PTK7 (protein tyrosine kinase 7 (inactive))
- PTPN18 (protein tyrosine phosphatase non-receptor type 18)
- RNF169 (ring finger protein 169)
- ROCK1 (Rho associated coiled-coil containing protein kinase 1)
- RORA (RAR related orphan receptor A)
- RPS27A (ribosomal protein S27a)
- S100A2 (S100 calcium binding protein A2)
- SDHA (succinate dehydrogenase complex flavoprotein subunit A)
- SERPINB2 (serpin family B member 2)
- SH3GLB2 (SH3 domain containing GRB2 like, endophilin B2)
- SNRPN (small nuclear ribonucleoprotein polypeptide N)
- SPARC (secreted protein acidic and cysteine rich)
- SPRR1B (small proline rich protein 1B)
- SPRR2C (small proline rich protein 2C (pseudogene))
- SPTA1 (spectrin alpha, erythrocytic 1)
- STK17B (serine/threonine kinase 17b)
- TMSB4X (thymosin beta 4 X-linked)
- TRIM22 (tripartite motif containing 22)
- TSPAN11 (tetraspanin 11)
- U2AF1 (U2 small nuclear RNA auxiliary factor 1)
- VAMP7 (vesicle associated membrane protein 7)
- WNT10B (Wnt family member 10B)
- XRCC6 (X-ray repair cross complementing 6)
- ZNF730 (zinc finger protein 730)
